Organism: Mus musculus
Source: miEAA, NPInter mature

microRNAs (1):
mmu-miR-6240

microRNA set: 4930423M02Rik
